Organism: Homo sapiens
Source: Enrichr library GeDiPNet 2023
Set type: genes associated with a disease
Resource: http://gedipnet.bicnirrh.res.in/

Genes (217):
AAGAB, ACHE, ACY1, ADIPOQ, AHNAK, AKAP13, AKT1, ALAD, ALDH1A1, ALK, ALOX12B, ALOX5, ANAPC16, ANXA4, AP5M1, APAF1, APC, APRT, ARID1A, ASB15, ASPSCR1, ATM, AXIN2, BAP1, BCHE,
BIRC5, BIRC7, BMPR1A, BRD3, BTG3, BUB1, BUB1B, CAPG, CARD11, CASP2, CCND1, CDK15, CHEK2, CILK1, CLTC, CNN2, COL14A1, CPQ, CRABP1, CRADD, CRYAB, CSMD3, CTNNB1, CTSB, CTSD,
CUL7, DAPK1, DCC, DCLK3, DICER1, DLC1, DLST, DNHD1, DNMT1, DNMT3A, DPF3, EEF2, ELOC, EP300, EPAS1, ERBB2, ERN1, FAAH2, FAF1, FAM111B, FGFR3, FH, FLCN, FLT1, FLT4,
FMN2, FN1, FPGT, GJB1, GRB7, GSTM1, GSTP1, GSTT1, H2AZ1-DT, HARS1, HNF1A, HNF1A-AS1, HNF1B, HNF4A, HSPA9, HSPB1, HSPD1, IFNA2, IFNG, IL13, IL4R, IL6, IL6R, INPP4B, INSR,
ITPR2, KCNMA1, KDM5C, KDM6A, KDR, KEAP1, KIF1B, KLLN, KRT32, KRT7, KRT8, L1CAM, LDHB, LINC02068, LMAN2L, LRP1B, LRRK2, M6PR, MAP2K1, MAPK8, MAX, MDH2, MERTK, MET, MITF,
MLLT10, MPRIP, MSGN1, MTOR, MUC4, MYO3A, MYO7B, NAV3, NDRG1, NF2, NFE2L2, NLRP12, NOD2, NONO, NRAS, OGG1, OR4C13, PAK1, PBRM1, PDHB, PDXDC1, PDZD2, PEBP1, PGK1, PIDD1,
PIK3CA, PNKD, POGLUT3, POMC, POT1, PRAME, PRCC, PTEN, PTGS2, PVALB, PVT1, RELA, RET, RHEB, RHOBTB2, RIOK2, RNF139, ROR1, RPL14, RYR1, SCARB1, SDHA, SDHAF2, SDHB, SDHC,
SDHD, SEC23B, SETD2, SF3B1, SF3B2, SFPQ, SFRP2, SHANK1, SLC25A11, SLC2A1, SLC49A4, SLC5A3, SOD2, SPTBN4, SRC, STEAP3, STK11, SYNE2, TAGLN2, TEK, TET2, TFDP2, TFE3, TFEB, TGM2,
TMEM127, TNFSF10, TP53, TSC1, TSC2, UNC5C, UQCC5, VEGFA, VHL, VMO1, WNK3, YIPF3, ZEB2, ZNF536, ZNF620, ZNF765, ZNF804A

Gene set: Renal Carcinoma
